Organism: Mus musculus
Source: Gene Ontology annotations
Aspect: biological process
Evidence codes: IEA electronic annotation; ISO sequence orthology; ISS sequence or structural similarity

Genes annotated directly (1):
- Apoe (apolipoprotein E): involved in, ISS; IEA; ISO

GO term: intermediate-density lipoprotein particle clearance
The process in which a intermediate-density lipoprotein particle is removed from the blood via receptor-mediated endocytosis and its constituent parts degraded.
Identifier: GO:0071831
Synonyms: IDL clearance
Parent terms: is a triglyceride-rich lipoprotein particle clearance
